# Vissers-Bodmer syndrome

Organism: Danio rerio
Source: Alliance of Genome Resources disease annotations
Evidence codes: IEA electronic annotation

A syndrome that is characterized by global developmental delay with variably impaired intellectual development, speech delay, motor delay, and behavioral abnormalities apparent from infancy and that has material basis in heterozygous mutation in the CNOT1 gene on chromosome 16q21.

Associated genes (1):
- cnot1 (CCR4-NOT transcription complex, subunit 1): implicated via orthology, IEA based on CNOT1 (Hsa), Not1 (Dme)

Identifier: DOID:0081397
Synonyms: VIBOS
Parent terms: is a autosomal dominant disease; is a intellectual disability; is a syndrome; is a speech disorder
